formin-nucleated actin cable organization
Nakaseomyces glabratus CBS 138, Gene Ontology annotations

A process that results in the assembly, arrangement of constituent parts, or disassembly of a formin-nucleated actin cable.

Identifier: GO:0110009
Parent terms: is a actin filament bundle organization
Child terms with annotated genes: formin-nucleated actin cable assembly (1)
Aspect: biological process
Evidence codes: IEA electronic annotation

Genes annotated directly (1):
- CAGL0B02035g: acts upstream of or within, IEA

Further genes annotated to more specific terms (1):
- CAGL0F00671g
